Mouse 302 CA2-IG-FC
Mus musculus, Enrichr library Allen Brain Atlas 10x scRNA 2021

Set type: marker genes of a cell type
Resource: https://portal.brain-map.org/

Up-regulated or higher (153):
2900026A02Rik, 4930509J09Rik, Abl2, Acss1, Actb, Adcy9, Agap2, Aph1b, Ar, Arhgap6, Arhgef17, Arhgef25, Arhgef28, Arhgef3, Arpc5, AU019823, Bcl7a, Btbd3, C1qtnf4, Ca7, Cabp7, Camta2, Cbfa2t2, Ccdc43, Ccdc85b,
Cdc40, Cdipt, Clmn, Clvs2, Cog5, Coro1c, Cotl1, Cryl1, Cyp7b1, D5Ertd579e, Dgkd, Disp3, Dlat, Dock11, Drap1, Eef2k, Errfi1, Faah, Fabp3, Fam13c, Fam171a1, Fam220a, Fam3c, Gk, Gm11417,
Gm15478, Gm20642, GM47283, Gpr85, Hacd2, Hcfc1r1, Hdac7, Hectd2, Hunk, Igfbp4, Il16, Inf2, Ints6, Jph1, Kansl1l, Kat6b, Kcnj4, Kcnrg, Kif1c, Kri1, Krt10, Ksr1, Laptm4a, Limd2, Lingo3,
Lman2, Lrp12, Lrrc8d, Lrrn2, Map4k3, Mbd2, Mcu, Mt1, Myh9, Mylk, Myrip, Nat14, Ncor2, Net1, Nphp4, Ntf3, Nup93, Olfml2b, Orai2, Pakap, Parp1, Pcdh1, Peli1, Pfn1, Phf20,
Plch2, Plpp6, Plxnc1, Pmm1, Ppp1r13b, Prdm8, Ptpn3, Pwwp2a, Pygo1, Rab5if, Rap2b, Rapgef4os1, Rasl10b, Rfx3, Rgs14, Rnf10, Rnf115, Sap18, Serpina3n, Sertad2, Sh3bp5, Shisal1, Sipa1l3, Skil, Slc38a2,
Slc4a7, Slc60a1, Slit1, Sorcs2, Sowaha, Srm, Strip2, Susd6, Syn3, Tacc2, Tiam2, Tle1, Tlk1, Tll2, Tmed7, Tmem151b, Tmem267, Tmem59l, Tmsb4x, Tpst2, Trpm3, Vps29, Washc2, Wipf3, Zbtb1,
Zbtb20, Zdhhc23, Znrf1

Down-regulated or lower (47):
Flywch1, Robo2, Faim2, Tenm1, Chd5, Lrrtm3, Etl4, Gap43, Chl1, Septin11, Lingo2, Tenm4, Ntm, Osbpl6, Sirpa, Prkcb, A230006K03Rik, Pnma8b, Magi1, Oxr1, Scd2, B230209E15Rik, Abhd8, Pcdh7, Rgs17,
Hecw1, Gm48091, Dnm3, Tmem191, Bend6, Tenm2, Gabrg3, Nalcn, Prkacb, Camk2g, A230057D06Rik, Cadm1, Gria4, Serpini1, Nap1l5, Polr2m, Dennd5b, Dzank1, Edil3, Rora, Smim48, Adam22
